Organism: Homo sapiens
Source: ChEA3 tissue library, all tissues
Content: genes co-expressed with the factor in samples of this tissue

Co-expressed genes (300):
TMPRSS11F, CTD-2015B23.2, FOLH1B, RP4-570O12.2, EIF4E2P2, RPL23P10, AC005740.3, RP11-321E2.2, HMGN1P35, LUZP2, ZNF663P, AC019070.1, TLK2P1, ID4, MFAP1P1, DBI, QKI, CSPG5, RP11-78H18.2, JAM2, H2AZ2, PPIAP19, EIF3FP3, RFX4, SOX9,
PTPRZ1, ATP1B2, LA16C-306E5.1, ANKRD20A7P, SLC1A3, EIF1P7, APC, CNPY1, ELOVL2, RWDD4P1, DCLK2, FAM181B, POU3F4, RAB31, SLC6A11, HEPN1, WSCD1, COLGALT2, PCDHGC3, SALL3, RFTN2, HAUS6P3, AQP4, SCN1A, ATP1A2,
MEGF10, ACSM6, SYT6, S100B, IPO5P1, POU3F3, GPM6B, DIPK1C, NCAN, IGFL1P1, SCD5, MLC1, CTC-830E23.1, PMP2, DMRT3, ZNF510, ETV1, ENKUR, LRIG1, SYT9, SLCO1C1, FGFBP3, SNHG28, KCNJ10, RP11-481A20.10,
TCERG1L, ARID4A, GPX6, RP11-250H24.6, SCARA3, GFAP, ZNF275, SEZ6L, SOX21, EDNRB, RPL29P23, C12orf60, KCND3, MEIKIN, SNCAIP, TCF12, ABAT, RP11-229A12.2, ADCYAP1R1, OR2W6P, DTNA, PCDH15, SNRPEP4, ARNT2, LRP4,
C3orf70, HS6ST2, TMEM132B, FGF1, GPR37L1, NPY2R, RP11-410L14.1, SYT11, TMPRSS11BNL, EN2, SEPTIN7, MAP2, HOPX, NDP, ZNF33BP1, JADE3, CBY3, SRPK2, ZMAT3, SLITRK2, CACNB1, MIR9-1HG, MAP3K19, GRIA2, SPARCL1,
SPOP, RGS6, RP11-690I21.3, FAM74A4, RPL36P18, DSCAM, NDRG2, IGDCC4, HSPA1A, KCNIP1, HNRNPA3P11, KLHDC8A, SPIN1, ALDH6A1, GPRC5B, SMOC1, PTPRD, CTNND2, CORO2B, POU3F2, PLEKHB1, ZEB1, SLC4A4, BAALC, EID2,
RPL9P16, KLHL4, RPS26P8, PTN, HTR2A, BCHE, PHLPP1, ZFP36L1, S1PR3, SRGAP2B, CRB1, CFAP119, WDR41, PHYHIPL, LNX1, CACNA2D1, ZNF649, HSPD1P5, GPR155, AC005477.1, ZNF410, CERS1, RGMA, ENHO, FAM13C,
PON2, RANBP3L, RPS15AP17, GATAD1, IFI27L2, TCF4, TEX56P, GRM5, MSS51, CHKB-CPT1B, NPAS3, GPR158, SPECC1, MAML2, SLC25A18, PRKCA, SPATA6, KIF1B, CDKL3, NBPF25P, ACSBG1, BMPR1B, NLGN3, SPAG9, SPRED1,
RP11-320L11.2, ANK2, CADM4, AGKP1, SRGAP2C, ANKRA2, FZD3, TRIM9, ANKRD6, TTYH1, ZCCHC24, ADGRL4, PRTFDC1, NOS1AP, LRRC9, SNN, ITGB8, DNAJB1, BRINP3, SLC1A2, HIP1, GRID1, ADGRG1, MT3, CATSPERE,
POMGNT2, ACSL6, SLC6A1, ZNF667, ZBTB14, MFAP3L, EPM2AIP1, EPN2, BCAN, GLDCP1, HSPA1B, INSYN1, AC012501.3, PPP2R2B, SDC3, CACNG7, ZBTB20, DAAM2, DNAJA4, ZNF883, LIFR, LHX8, PSD2, EEF1A1P17, WBP1LP2,
MAPK4, UBTD2, TRIB2, JUN, SOX8, CCDC88A, FER, GABBR1, SLF2, SEMA6D, DNER, PDE1B, STK36, KRT18P55, GDF1, SEMA5A, KLRA1P, FMO9P, FAM199X, FAM168A, TMEM108, ADCY8, B4GAT1, TRIL, JPH3,
GGT8P, RP11-3B12.4, NLGN1, RPL26P30, SLAIN1, MCC, CTXND1, CTD-2267D19.4, RPSAP74, APBB2, ATP6V0A1, ZIK1, MKRN3, ADGRB3, LRRC58, CDIP1, EGFR, CDK2AP1, PTPRT, PAQR6, DNAH10OS, HES5, CASK, CLU, LSAMP

Transcription factor: DBX2 (developing brain homeobox 2)
